Organism: Sus scrofa
Source: Gene Ontology annotations
Aspect: molecular function
Evidence codes: IBA biological aspect of ancestor; IEA electronic annotation

Genes annotated directly (1):
- MOCS1 (molybdenum cofactor synthesis 1): enables, IEA; IBA

GO term: GTP 3',8'-cyclase activity
Catalysis of the reaction: GTP=(8S)-3',8-cyclo-7,8-dihydroguanosine 5'-triphosphate.
Identifier: GO:0061798
Parent terms: is a carbon-carbon lyase activity
